Organism: Homo sapiens
Source: Gene Ontology annotations
Aspect: biological process
Evidence codes: ISS sequence or structural similarity

Genes annotated directly (1):
- TNFSF4 (TNF superfamily member 4): involved in, ISS

GO term: response to nitrogen dioxide
Any process that results in a change in state or activity of a cell or an organism (in terms of movement, secretion, enzyme production, gene expression, etc.) as a result of a nitrogen dioxide (NO2) stimulus.
Identifier: GO:0035713
Synonyms: response to NO2
Parent terms: is a response to nitrogen compound; is a response to oxygen-containing compound
